Set: PMC2778737__F4
Species: Homo sapiens
Database: Harmonizome dataset PFOCR Pathway Figure Associations 2023
Description: Nephron development and cell lineages (Pathway Figure Optical Character Recognition, )
Study: PMC2778737
Link: https://pfocr.wikipathways.org/figures/PMC2778737__F4.html
Set type: pathway

Genes (7):
WNT11, CITED1, WNT4, FOXD1, SIX2, TLE4, RET
